# intracellular lipid transport

Organism: Canis lupus familiaris
Source: Gene Ontology annotations
Aspect: biological process
Evidence codes: IEA electronic annotation

The directed movement of lipids within cells.

Genes annotated directly (2):
- NPC1 (NPC intracellular cholesterol transporter 1): involved in, IEA
- TMEM41B (transmembrane protein 41B): involved in, IEA

Further genes annotated to more specific terms (33):
- A0A8I3PDV0
- ABCA1 (ATP binding cassette subfamily A member 1)
- ABCD1 (ATP binding cassette subfamily D member 1)
- ABCD2 (ATP binding cassette subfamily D member 2)
- ABCD3 (ATP binding cassette subfamily D member 3)
- ABCD4 (ATP binding cassette subfamily D member 4)
- ARL8B (ADP ribosylation factor like GTPase 8B)
- ARV1 (ARV1 homolog, fatty acid homeostasis modulator)
- CERT1 (ceramide transporter 1)
- CPT1B (carnitine palmitoyltransferase 1B)
- DCTN1 (dynactin subunit 1)
- GRAMD1A (GRAM domain containing 1A)
- GRAMD1B (GRAM domain containing 1B)
- GRAMD1C (GRAM domain containing 1C)
- LDLRAP1 (low density lipoprotein receptor adaptor protein 1)
- LOC119869278 (lysosomal cobalamin transporter ABCD4)
- LOC119876012 (NPC intracellular cholesterol transporter 2)
- NPC2 (NPC intracellular cholesterol transporter 2)
- OSBP (oxysterol binding protein)
- OSBPL1A (oxysterol binding protein like 1A)
- PIP4K2A (phosphatidylinositol-5-phosphate 4-kinase type 2 alpha)
- PLEKHA8 (pleckstrin homology domain containing A8)
- RELCH (RAB11 binding and LisH domain, coiled-coil and HEAT repeat containing)
- RILP (Rab interacting lysosomal protein)
- SGPP1 (sphingosine-1-phosphate phosphatase 1)
- STAR (steroidogenic acute regulatory protein)
- STARD4 (StAR related lipid transfer domain containing 4)
- TPCN2 (two pore segment channel 2)
- TSPO2 (translocator protein 2)
- VPS4A (vacuolar protein sorting 4 homolog A)
- VPS51 (VPS51 subunit of GARP complex)
- VPS53 (VPS53 subunit of GARP complex)
- VPS54 (VPS54 subunit of GARP complex)

Identifier: GO:0032365
Parent terms: is a lipid transport; is a intracellular transport
Child terms with annotated genes: carnitine shuttle (1); long-chain fatty acid import into peroxisome (5); intracellular sterol transport (25); ER to Golgi ceramide transport (3)
